nuclear type mitochondrial complex I deficiency
Caenorhabditis elegans, Alliance of Genome Resources disease annotations

A mitochondrial complex I deficiency that has material basis in mutation in a gene in the nuclear genome.

Identifier: DOID:0112065
Synonyms: MC1DN
Parent terms: is a mitochondrial complex I deficiency
Child terms with annotated genes: nuclear type mitochondrial complex I deficiency 6 (2); nuclear type mitochondrial complex I deficiency 25 (1); nuclear type mitochondrial complex I deficiency 5 (1); nuclear type mitochondrial complex I deficiency 22 (1); nuclear type mitochondrial complex I deficiency 18 (1); nuclear type mitochondrial complex I deficiency 31 (1); nuclear type mitochondrial complex I deficiency 20 (1); nuclear type mitochondrial complex I deficiency 9 (1); nuclear type mitochondrial complex I deficiency 1 (1); nuclear type mitochondrial complex I deficiency 10 (1); nuclear type mitochondrial complex I deficiency 13 (1); nuclear type mitochondrial complex I deficiency 15 (1); nuclear type mitochondrial complex I deficiency 17 (1); nuclear type mitochondrial complex I deficiency 24 (1); nuclear type mitochondrial complex I deficiency 32 (1); nuclear type mitochondrial complex I deficiency 8 (1); nuclear type mitochondrial complex I deficiency 4 (1); nuclear type mitochondrial complex I deficiency 2 (1); nuclear type mitochondrial complex I deficiency 19 (1); nuclear type mitochondrial complex I deficiency 26 (1); nuclear type mitochondrial complex I deficiency 23 (1); nuclear type mitochondrial complex I deficiency 11 (1); nuclear type mitochondrial complex I deficiency 7 (1); nuclear type mitochondrial complex I deficiency 3 (1); nuclear type mitochondrial complex I deficiency 28 (1); nuclear type mitochondrial complex I deficiency 16 (1); nuclear type mitochondrial complex I deficiency 33 (1); nuclear type mitochondrial complex I deficiency 30 (1); nuclear type mitochondrial complex I deficiency 12 (1); nuclear type mitochondrial complex I deficiency 35 (1)
Evidence codes: IEA electronic annotation

Associated genes (3):
- ndua-8 (NADH dehydrogenase): implicated via orthology, IEA based on NDUFA8 (Hsa)
- ndub-7 (NADH dehydrogenase): implicated via orthology, IEA based on NDUFB7 (Hsa)
- nduc-2 (NADH dehydrogenase): implicated via orthology, IEA based on NDUFC2 (Hsa)

Further genes annotated to more specific terms (31):
nuo-2, ndua-12, nuaf-6, nuaf-5, lpd-5, ndub-8, ndub-3, nuo-4, nduf-6, ndua-13, ndua-2, Y116A8C.30, nuaf-1, nuo-3, nuo-5, nduv-2, nuo-1, Y38F2AR.3, nduf-2.2, ndua-1, ndub-10, C16A3.5, nuaf-3, ndus-8, nduf-9,
B0035.15, gas-1, acdh-13, nduf-7, ndub-11, M04B2.4
